Organism: Caenorhabditis elegans
Source: Alliance of Genome Resources curated wild-type expression

Genes expressed here (2):
- egl-18 (Putative transcription factor egl-18): (Nematoda Life Stage, in situ reporter) PMID:11532911
- elt-6 (Transcription factor elt-6): (Nematoda Life Stage, in situ reporter) PMID:11532911

Structure: ABalpapapa
embryonic cell
Identifier: WBbt:0006632
Parent terms: is a embryonic cell
